repair of mitotic kinetochore microtubule attachment defect
Macaca mulatta, Gene Ontology annotations

The mitotic cell cycle process where kinetochore microtubule attachment defects are corrected.

Identifier: GO:0140273
Synonyms: correction of mitotic kinetochore microtubule attachment defects; repair of mitotic kinetochore microtubule attachment defects
Parent terms: is a repair of kinetochore microtubule attachment defect; is a mitotic cell cycle process; part of mitotic metaphase chromosome alignment
Aspect: biological process
Evidence codes: IEA electronic annotation

Genes annotated directly (2):
- AURKB (aurora kinase B): involved in, IEA
- TTK (TTK protein kinase): involved in, IEA
